SRFBP1 (Homo sapiens): relations recorded in MSigDB transcription factor motif sets

SRFBP1 has its expression controlled by ARNT; HIF1A; MYC.